# Recurrent pancreatitis

Organism: Homo sapiens
Source: Human Phenotype Ontology gene annotations

A recurrent form of pancreatitis.

Genes with this phenotype in their diseases (26):
- PRSS2 (serine protease 2): Autosomal dominant hereditary chronic pancreatitis (ORPHA:676, very frequent)
- MT-CO3 (mitochondrially encoded cytochrome c oxidase III): MELAS (ORPHA:550, occasional)
- MT-TS2 (mitochondrially encoded tRNA serine 2 (AGU/C)): MELAS (ORPHA:550, occasional)
- MT-TQ (mitochondrially encoded tRNA glutamine): MELAS (ORPHA:550, occasional)
- CTRC (chymotrypsin C): Autosomal dominant hereditary chronic pancreatitis (ORPHA:676, very frequent)
- MT-ND4 (mitochondrially encoded NADH dehydrogenase 4): MELAS (ORPHA:550, occasional)
- MT-TW (mitochondrially encoded tRNA tryptophan): MELAS (ORPHA:550, occasional)
- MT-ND5 (mitochondrially encoded NADH dehydrogenase 5): MELAS (ORPHA:550, occasional)
- GCGR (glucagon receptor): GCGR-related hyperglucagonemia (OMIM:619290, 1/3)
- CCDC47 (coiled-coil domain containing 47): trichohepatoneurodevelopmental syndrome (OMIM:618268, 1/3)
- MT-ND6 (mitochondrially encoded NADH dehydrogenase 6): MELAS (ORPHA:550, occasional)
- PRSS1 (serine protease 1): Autosomal dominant hereditary chronic pancreatitis (ORPHA:676, very frequent)
- CPA1 (carboxypeptidase A1): Autosomal dominant hereditary chronic pancreatitis (ORPHA:676, very frequent)
- CAV1 (caveolin 1): partial lipodystrophy, congenital cataracts, and neurodegeneration syndrome (OMIM:606721, 2/3)
- MT-TF (mitochondrially encoded tRNA phenylalanine): MELAS (ORPHA:550, occasional)
- MT-CO2 (mitochondrially encoded cytochrome c oxidase II): MELAS (ORPHA:550, occasional)
- TRPV6 (transient receptor potential cation channel subfamily V member 6): Autosomal dominant hereditary chronic pancreatitis (ORPHA:676, very frequent)
- CDC73 (cell division cycle 73): hyperparathyroidism 2 with jaw tumors (OMIM:145001)
- WDR83OS (WD repeat domain 83 opposite strand): neurodevelopmental disorder with variable familial hypercholanemia (OMIM:621016, 1/10)
- GPIHBP1 (glycosylphosphatidylinositol anchored high density lipoprotein binding protein 1): hyperlipoproteinemia, type 1D (OMIM:615947, 2/2)
- MT-TH (mitochondrially encoded tRNA histidine): MELAS (ORPHA:550, occasional)
- MT-TL1 (mitochondrially encoded tRNA leucine 1 (UUA/G)): MELAS (ORPHA:550, occasional)
- CASR (calcium sensing receptor): Autosomal dominant hereditary chronic pancreatitis (ORPHA:676, very frequent)
- MT-TS1 (mitochondrially encoded tRNA serine 1 (UCN)): MELAS (ORPHA:550, occasional)
- MT-CO1 (mitochondrially encoded cytochrome c oxidase I): MELAS (ORPHA:550, occasional)
- MT-ND1 (mitochondrially encoded NADH dehydrogenase 1): MELAS (ORPHA:550, occasional)

Identifier: HP:0100027
Synonyms: Recurring pancreas inflammation; Recurring pancreatitis
Parent terms: is a Pancreatitis
